Exogenous Hyperinsulinism
Homo sapiens, DisGeNET, curated associations

UMLS: C1257964
Class: Disease or Syndrome

Associated genes (26):
- CD40 (CD40 molecule): score 0.30; CTD; 1 papers
- CD68 (CD68 molecule): score 0.30; CTD; 1 papers
- COL3A1 (collagen type III alpha 1 chain): score 0.30; CTD; 1 papers
- TSC22D3 (TSC22 domain family member 3): score 0.30; CTD; 1 papers
- FANCA (FA complementation group A): score 0.30; CTD; 1 papers
- FANCC (FA complementation group C): score 0.30; CTD; 1 papers
- FBN1 (fibrillin 1): score 0.30; CTD; 1 papers
- FCGR3B (Fc gamma receptor IIIb): score 0.30; CTD; 1 papers
- GCG (glucagon): score 0.30; CTD; 1 papers
- GLUD1 (glutamate dehydrogenase 1): score 0.30; CTD; 1 papers
- GPX1 (glutathione peroxidase 1): score 0.30; CTD; 2 papers
- HMOX1 (heme oxygenase 1): score 0.30; CTD; 1 papers
- INS (insulin): score 0.30; CTD; 4 papers
- INSR (insulin receptor): score 0.30; CTD; 2 papers
- IRS1 (insulin receptor substrate 1): score 0.30; CTD; 1 papers
- ITGAM (integrin subunit alpha M): score 0.30; CTD; 1 papers
- LEP (leptin): score 0.30; CTD; 1 papers
- LEPR (leptin receptor): score 0.30; CTD; 7 papers
- MC4R (melanocortin 4 receptor): score 0.30; CTD; 1 papers
- MRC1 (mannose receptor C-type 1): score 0.30; CTD; 1 papers
- NOS3 (nitric oxide synthase 3): score 0.30; CTD; 1 papers
- PTPN1 (protein tyrosine phosphatase non-receptor type 1): score 0.30; CTD; 1 papers
- CCL2 (C-C motif chemokine ligand 2): score 0.30; CTD; 1 papers
- TNF (tumor necrosis factor): score 0.30; CTD; 1 papers
- CD163 (CD163 molecule): score 0.30; CTD; 1 papers
- NEIL1 (nei like DNA glycosylase 1): score 0.30; CTD; 1 papers
